Organism: Xenopus laevis
Source: Alliance of Genome Resources disease annotations
Further genes annotated only to more specific terms: 806
Evidence codes: IEA electronic annotation

Associated genes (37):
- plcg1.L (phospholipase C gamma 1 L homeolog): implicated via orthology, IEA based on PLCG1 (Hsa)
- csf3.L (colony stimulating factor 3 L homeolog): marker via orthology, IEA based on CSF3 (Hsa)
- casp8.L (caspase 8 L homeolog): marker via orthology, IEA based on CASP8 (Hsa)
- tnfrsf1a.L (TNF receptor superfamily member 1A L homeolog): marker via orthology, IEA based on TNFRSF1A (Hsa)
- bcl2.L (B-cell CLL/lymphoma 2 L homeolog): implicated via orthology, IEA based on BCL2 (Hsa)
- f3.L (coagulation factor III (thromboplastin, tissue factor) L homeolog): marker via orthology, IEA based on F3 (Hsa)
- cenpa.L (centromere protein A L homeolog): implicated via orthology, IEA based on CENPA (Hsa)
- siae.L (sialic acid acetylesterase L homeolog): implicated via orthology, IEA based on SIAE (Hsa)
- idh1.L (isocitrate dehydrogenase 1 (NADP+) L homeolog): implicated via orthology, IEA based on IDH1 (Hsa)
- parp1.L (poly(ADP-ribose) polymerase 1 L homeolog): implicated via orthology, IEA based on PARP1 (Hsa)
- ctla4.S (cytotoxic T-lymphocyte associated protein 4 S homeolog): implicated via orthology, IEA based on CTLA4 (Hsa)
- mmp2.S (matrix metallopeptidase 2 S homeolog): marker via orthology, IEA based on MMP2 (Hsa)
- f3.S (coagulation factor III (thromboplastin, tissue factor) S homeolog): marker via orthology, IEA based on F3 (Hsa)
- bcl2.S (B-cell CLL/lymphoma 2 S homeolog): implicated via orthology, IEA based on BCL2 (Hsa)
- siae.S (sialic acid acetylesterase S homeolog): implicated via orthology, IEA based on SIAE (Hsa)
- mpo.L (myeloperoxidase L homeolog): marker via orthology, IEA based on MPO (Hsa)
- b2m.L (beta-2-microglobulin L homeolog): marker via orthology, IEA based on B2M (Hsa)
- plcg1.S (phospholipase C gamma 1 S homeolog): implicated via orthology, IEA based on PLCG1 (Hsa)
- fas.S (Fas cell surface death receptor S homeolog): marker via orthology, IEA based on FAS (Hsa)
- b2m.S (beta-2-microglobulin S homeolog): marker via orthology, IEA based on B2M (Hsa)
- ptpn22.L (protein tyrosine phosphatase non-receptor type 22 L homeolog): implicated via orthology, IEA based on PTPN22 (Hsa)
- rag1.S (recombination activating gene 1 S homeolog): implicated via orthology, IEA based on RAG1 (Hsa)
- mmp9.2.S (matrix metallopeptidase 9 gene 2 S homeolog): marker via orthology, IEA based on MMP9 (Hsa)
- rpe65.S (retinal pigment epithelium-specific protein 65kDa S homeolog): implicated via orthology, IEA based on RPE65 (Hsa)
- tnf.S (tumor necrosis factor S homeolog): marker via orthology, IEA based on TNF (Hsa)
- idh1.S (isocitrate dehydrogenase 1 (NADP+) S homeolog): implicated via orthology, IEA based on IDH1 (Hsa)
- mmp9.S (matrix metallopeptidase 9 gene 1 S homeolog): marker via orthology, IEA based on MMP9 (Hsa)
- csf3.S (colony stimulating factor 3 S homeolog): marker via orthology, IEA based on CSF3 (Hsa)
- tnf.L (tumor necrosis factor L homeolog): marker via orthology, IEA based on TNF (Hsa)
- rag1.L (recombination activating gene 1 L homeolog): implicated via orthology, IEA based on RAG1 (Hsa)
- ctla4.L (cytotoxic T-lymphocyte associated protein 4 L homeolog): implicated via orthology, IEA based on CTLA4 (Hsa)
- mpo.S (myeloperoxidase S homeolog): marker via orthology, IEA based on MPO (Hsa)
- tnfrsf1a.S (TNF receptor superfamily member 1A S homeolog): marker via orthology, IEA based on TNFRSF1A (Hsa)
- mmp9.2.L (matrix metallopeptidase 9 gene 2 L homeolog): marker via orthology, IEA based on MMP9 (Hsa)
- itch.L (itchy E3 ubiquitin protein ligase L homeolog): implicated via orthology, IEA based on ITCH (Hsa)
- itch.S (itchy E3 ubiquitin protein ligase S homeolog): implicated via orthology, IEA based on ITCH (Hsa)
- rpe65.L (retinal pigment epithelium-specific protein 65kDa L homeolog): implicated via orthology, IEA based on RPE65 (Hsa)

Disease: autoimmune disease
An immune system disease that is an overactive immune response of the body against substances and tissues normally present in the body resulting from an abnormal functioning of the immune system that results in the production of antibodies or T cell directed against the host tissues.
Identifier: DOID:417
Synonyms: autoimmune diseases; autoimmune hypersensitivity disease; hypersensitivity reaction type II disease
Parent terms: is a immune system disease
Child terms with annotated genes: autoimmune disease of endocrine system (225); autoimmune disease of exocrine system (53); autoimmune disease of gastrointestinal tract (139); autoimmune disease of musculoskeletal system (513); autoimmune disease of urogenital tract (2); autoimmune disease of blood (27); autoimmune disease of cardiovascular system (96); immunodeficiency 85 (2); immunodeficiency 87 (1); infantile onset multisystem autoimmune disease (7); X-linked immunodeficiency with magnesium defect, Epstein-Barr virus infection, and neoplasia (2); autoimmune interstitial lung, joint, and kidney disease (2); immune dysregulation-polyendocrinopathy-enteropathy-X-linked syndrome (3); membranous glomerulonephritis (6); Addison's disease (5); IgA glomerulonephritis (52); autoimmune disease of the nervous system (227); autoimmune lymphoproliferative syndrome (11); Anti-Neutrophil Cytoplasmic Antibody-Associated Vasculitis (16)
